Organism: Homo sapiens
Source: Enrichr library Rare Diseases AutoRIF Gene Lists
Set type: genes associated with a disease
Resource: https://amp.pharm.mssm.edu/geneshot/

Genes (102):
ACE ADM ADRB1 AGA AKT1 ANG ATM BAD BAG3 BAX BCR BID BNIP3L C3 CAD CASP3 CCL2 CCR7 CD274 CD34 CD38 CD4 CD80 CD83 CD86
CDX2 COIL CRP CSK CTNS CTSD DMD DSE EMB ERBB4 ESD FAS FLT1 GAL GALE GAN GDA GLS GNB3 HBD HP IFNG IGF1R IL4 IRAK1
IRS1 KCNH2 KDR KY LMNA MAL MARS1 MDC1 MEN1 MR1 MYBPC3 MYH6 MYH7 NKX2-5 NMS NOTCH1 NRAS OSCAR PAH PDCD1 PGC PGF PLN POLE POR
PPARGC1A PRL PSEN2 PTGS2 PTHLH PTS REN RET RHD RHO RLN1 RLN2 ROCK1 SCD SCN5A SRC SRI STAT3 TANK TG TNF TNN TNNC1 TNNT2 TTN
TTPA VEGFA

Gene set: Peripartum cardiomyopathy
